dorsal cochlear nucleus
Mus musculus, Alliance of Genome Resources curated wild-type expression

Identifier: EMAPA:35289
Parent terms: is a cochlear nucleus
Aspect: anatomical structure

Genes expressed here (25):
- Bsg (basigin): (TS28, RNA in situ) PMID:9572580
- Calb1 (calbindin 1): (TS28, immunohistochemistry) PMID:14966198
- Cbln1 (cerebellin 1 precursor protein): (TS28, RNA in situ) PMID:16930405
- Cbln3 (cerebellin 3 precursor protein): (TS28, RNA in situ) PMID:10964938; (TS28, RNA in situ) PMID:16930405
- Cbln4 (cerebellin 4 precursor protein): (TS28, RNA in situ) PMID:16930405
- Cdh12 (cadherin 12): (TS28, RNA in situ) PMID:20723620
- Cdh22 (cadherin 22): (TS28, RNA in situ) PMID:20723620
- Cygb (cytoglobin): (TS28, RNA in situ) PMID:16899760
- Flt3 (FMS-like tyrosine kinase 3): (TS28, RNA in situ) PMID:7917833
- Gpr155 (G protein-coupled receptor 155): (TS28, RNA in situ) PMID:20537985
- Gpr26 (G protein-coupled receptor 26): (TS28, RNA in situ) PMID:17363172
- Lsamp (limbic system-associated membrane protein): (TS28, knock-in reporter) PMID:24633737
- Map2 (microtubule-associated protein 2): (TS28, immunohistochemistry) PMID:34518561
- Mpl (Mpl proto-oncogene, thrombopoietin receptor): (TS27, immunohistochemistry) PMID:20667107
- Ostf1 (osteoclast stimulating factor 1): (TS28, knock-in reporter) PMID:28936620
- Plagl1 (pleiomorphic adenoma gene-like 1): (TS28, RNA in situ) PMID:11578877
- Prkcd (protein kinase C, delta): (TS28, RNA in situ) PMID:1477958
- Prmt8 (protein arginine N-methyltransferase 8): (TS28, RNA in situ) PMID:17512914; (TS28, immunohistochemistry) PMID:19576965
- Pvalb (parvalbumin): (TS28, immunohistochemistry) PMID:14966198
- Reln (reelin): (TS28, immunohistochemistry) PMID:7748558
- Rora (RAR-related orphan receptor alpha): (TS28, RNA in situ) PMID:9220474; (TS28, RNA in situ) PMID:14966198; 1 more
- Rorb (RAR-related orphan receptor beta): (TS28, RNA in situ) PMID:14966198
- Stx12 (syntaxin 12): (TS28, immunohistochemistry) PMID:12172780
- Tafa1 (TAFA chemokine like family member 1): (TS28, knock-in reporter) PMID:32123192
- Wdpcp (WD repeat containing planar cell polarity effector): (TS28, RT-PCR) PMID:34518561; (TS28, RNA in situ) PMID:34518561
